Organism: Candidozyma auris
Source: Gene Ontology annotations
Aspect: molecular function
Evidence codes: IEA electronic annotation

Genes annotated directly (2):
- CJI97_000344: enables, IEA
- CJI97_005178: enables, IEA

GO term: thiol oxidase activity
Catalysis of the reaction: 2 R'C(R)SH + O2 = R'C(R)S-S(R)CR' + 2 H2O2.
Identifier: GO:0016972
Parent terms: is a disulfide oxidoreductase activity; is a oxidoreductase activity, acting on a sulfur group of donors, oxygen as acceptor
